# PMC3109507__F1

Organism: Homo sapiens
Source: Harmonizome dataset PFOCR Pathway Figure Associations 2024
Set type: pathway
Association: protein-pathway associations extracted from figures in published literature
Measurement: association by literature curation

Choosing the right path: does DNA-PK help make the decision? (Pathway Figure Optical Character Recognition, )

Genes (10):
BARD1 BLM BRCA1 BRCA2 EXO1 PALB2 PNKP RAD51 XRCC1 XRCC4

Study: PMC3109507
Link: https://pfocr.wikipathways.org/figures/PMC3109507__F1.html
